Organism: Homo sapiens
Source: ChEA3 tissue library, skin
Content: genes co-expressed with the factor in samples of this tissue

Co-expressed genes (300):
SRSF2, RAB6A, LSM14A, YTHDF1, TSPAN13, YTHDC1, RAB14, NPTN, ZBTB18, SIAH1, HNRNPA3, XK, RALA, CNOT6, SRRM1, GCH1, LDLRAD3, PREPL, CLINT1, MKRN1, SMIM13, STK24, HNRNPA0, CD9, NAP1L2,
UBE4B, HIPK1, KIF21A, RAD23B, SLC22A3, MAP4K5, CH507-9B2.9, YTHDF2, PPP4R3A, CD1A, NPY1R, PPP3CB, POLR2M, RP11-569G9.7, RPRD1B, SH3BP2, TUSC1, GJA1, CLDN8, CD1E, SLC22A5, YTHDC2, ZRANB2, ANKRD46, CLCN3,
PPP1R2, OTUD1, PCMTD1, TARDBP, AXIN2, OARD1, RAB10, H3-3A, ARHGEF35, PRKAA1, PPP1R14C, TNFRSF13C, PLEKHF2, CUL4A, C11orf71, ZNF273, CDC37L1, PPM1B, MTMR1, MAT2B, GOLPH3, GIPC2, DLG5, PANK1, RALYL,
BCL11B, TAF4, RP11-35D5.4, P2RY1, ADSS2, ID4, KDM2B, MMD, MYB, PDCD4, MTND5P26, CPEB2, GLCCI1, TRIT1, BTC, PSMD5, RAB1A, CLPX, CA13, CCL15-CCL14, CHPT1, DYNC1LI2, CCDC152, UVSSA, USP6,
LRRC1, CLIP4, TMPRSS11GP, CLCN4, PI4K2B, PPP6C, TANC1, RNF149, UBE2E2, HAL, SS18L1, CMIP, SMNDC1, PHYHIPL, KMT2E, KIF13A, TAF1, PRRC1, RWDD4, CNTNAP3B, KLRA1P, TET3, SLC19A2, GRIP1, CHRFAM7A,
RP11-493E3.1, PCDHB4, MBTD1, NAB1, ENDOU, ZC2HC1A, TFAP2C, VBP1, PAQR3, MTATP6P26, AADACL2, PHF10, OBI1, TRA2A, ZFAND6, FAM135A, HEY2, TFAP2A, PCYT1A, MYLK4, RTN1, CLEC2A, PLEKHA1, CMPK1, AFTPH,
FAM153A, KLF5, RERGL, HNRNPH3, SMG7, NHLH2, BRWD3, IL33, SPIN4, CPEB3, GATM, ZBTB6, VANGL2, CLDND1, ARHGAP12, MSL2, SHTN1, TTC32, NUDT4, BPIFC, HNRNPD, ARGLU1, CTDSPL2, HP1BP3, EGLN1,
ACBD3, KLRF2, MIER3, P2RY14, AUTS2, ANKRD62P1, AC025335.1, AK4, ZNF711, AFF1, GALNT1, NEBL, SGPP1, HESX1, OTUD7A, SIPA1L3, MRFAP1L1, MEAF6, LAPTM4A, COIL, TIFA, REEP1, ETV3, LRIG2, MOB1B,
RABL2A, HNRNPK, PEX11B, CCL14, PTPRO, UNC5CL, REST, AC109829.1, RAB3D, PTPN12, GPAT3, FAM76B, PCDHB10, FOXQ1, CHSY1, ZBTB43, FEM1B, AC005251.3, RP11-203I16.7, AP1AR, MAF, IPMK, DENR, SLC49A4, CTNNBIP1,
RIOX2, FBXW7, GCA, ITPRID2, IKZF5, ZNF217, ZNF677, GLB1L3, ABCB10, HNRNPR, SPAG16, SLC28A3, YPEL2, PTMA, GRSF1, ACADL, SNIP1, BCL11A, CDC50B, MAL2, RCOR3, CIR1P3, FAM153B, TMEM45A, RP11-511I11.1,
TUFT1, ATP1B1, SULT1E1, SLC30A9, AC002310.17, KHDC4, RPL41P2, RAB6D, ZNF548, ZNF418, SLMAP, SRPK1, MTMR11, RNF11, AC005351.1, RUNDC3B, GRHL2, PROM2, GLTP, SERPINB13, FZD6, VPS36, TMED2, ZNF550, SEH1L,
C10orf88, CNTD1, KRAS, CTD-2287O16.1, TPRG1, MCMBP, ZFP91, PCF11, RTN3, MT-ND2, MTHFD2L, GABARAPL2, NPM1P41, FRMD4A, MYO6, LUC7L2, SH3D19, ARPIN, NDUFA5, ISOC1, DNAJB6, ZNF224, TRIM60P17, MPP7, GPBP1L1

Transcription factor: UBP1 (upstream binding protein 1)
